Organism: Homo sapiens
Source: ChEA3, Enrichr query co-occurrence library
Content: the 300 genes that most often appear with the factor in gene lists submitted for enrichment analysis

Co-occurring genes (297):
NCOA3, ITM2C, EGR1, PXDN, BHLHE40, NFIX, CTDSP2, NFIB, JUN, DPYSL2, PRNP, NR1D1, HHAT, RARA, DDR2, PTP4A3, NFIA, LRIG1, ZBTB20, NCOR2, PLPPR3, FOS, TXNIP, PDPK1, PKN1,
CACNA1A, C1D, HOOK2, TIMP2, NDRG1, TCF7L2, PLPP3, PIK3R1, NFIC, EPAS1, FGFR1, CDKN1A, CCND1, DLEC1, KLF9, DDIT4, GSN, TEF, APP, SMAD3, FOSL2, TSC22D1, RXRA, MLF2, CKB,
DUSP12, BTG2, MAPT, SGK1, ZFP36L1, NR4A1, CAMK2N1, VEGFA, SPARC, TRAF3, HOOK1, GC, MYC, TNS1, SMIM29, NPPC, MRTFA, SMARCA2, SOX4, TIMP3, RHOB, PXMP2, FYN, MTCH1, PRKCSH,
IGF1R, ACTB, CHD3, ID2, ZBTB16, IGFBP5, DPYSL3, IGFBP4, SYNE1, PIGU, NDRG2, CPE, COL1A1, SQSTM1, SOCS3, PALM, STAT3, AHNAK, JUNB, ZEB2, TPM1, TSC22D3, TUBA1A, ZFHX3, STAT1,
CELSR1, NRP1, PGAP3, NR2F2, CADM1, NCAM1, PTPRF, TNS3, ABCA1, IRS2, CLU, KLF13, LGALS1, SPTBN1, MEF2D, CD9, SREBF1, ATP1B1, RORA, GLUL, APOE, NTRK2, BCL6, SORT1, FOXO3,
NOTCH1, CBX7, TUBB2A, MGLL, FOXP1, CHD6, BCL2, ANK3, PBX1, VIM, CCND2, IRS1, SERPINB8, DNPEP, THBS1, ARRB1, ATP2B4, GNAS, LPAR1, KLF6, JUND, PRKCA, MXD4, GAS7, PDE4DIP,
LMNA, ATXN1, NR3C1, CXXC5, SULF2, ESR1, PDGFRA, FTH1, TGFBR3, MAP1B, KDM6B, ZBTB4, PDCD4, MXI1, CEBPB, KLF4, TLE5, MEIS2, PINK1, LTBP4, HDAC5, FANCA, RERE, TRIB2, PRKCE,
ATP9A, ID3, MEF2C, NR2F1, HTRA1, TRIM2, LPL, DST, ABR, CXCL12, ADGRL1, COL6A1, GNPDA1, RUNX1, ZFP36L2, EPHX1, PLXND1, ADGRG1, GDF15, NAV2, CITED2, NEDD4L, FADS1, FKBP5, CIRBP,
ATF3, MARCKS, LMO4, GADD45B, NREP, PTPRS, STXBP1, MTSS1, PDK2, FN1, TGFB2, ITGA6, DHRS3, CRIP2, MYLK, FGFR2, RARG, GABARAPL1, NUAK1, TGM2, PKM, GATD3, PPARA, ATP1A2, PDE4B,
ITPR1, CAV1, TGFBR2, AURKB, FASN, COL5A1, PCDHB16, SOCS2, DUSP6, YWHAZ, HIPK2, IRF1, SOX9, CBX6, SH3PXD2A, GAS6, MAPK3, ADD3, PIK3IP1, LIFR, EGFR, VAMP2, DNMT3A, EMP1, GJA1,
ZMIZ1, PDE2A, RTN4, MAPK1, EPHA4, FSTL1, HIVEP2, SLC22A17, NR4A2, PRKCB, PLXNA2, CHEK2, DCN, HSP90AA1, TTYH3, BCL11A, ZCCHC24, ABLIM1, AKT1, CTSB, RALGDS, ZBTB7A, SPOCK2, PLEC, PTCH1,
ENC1, FOXO1, CD81, EGR2, PDGFRB, TNS2, SLC2A1, ANK2, PMEPA1, HSPB1, GAPDH, LDLR, SRC, ETS2, SREBF2, RGS2, CRY2, ANK1, MMP2, CTNNB1, PTEN, BAIAP2

Transcription factor: THRA (thyroid hormone receptor alpha)
